Organism: Gallus gallus
Source: Gene Ontology annotations
Aspect: biological process
Evidence codes: IEA electronic annotation

Genes annotated directly (1):
- ACER2 (alkaline ceramidase 2): involved in, IEA

Further genes annotated to more specific terms (19):
ABCA2, ACOT8, ADAM10, BACE2, CHP1, CTNNB1, GDPD5, IGF1, IHH, ITM2A, ITM2B, ITM2C, MESDC2, NECAB1, NECAB3, PLCB1, RECK, TCF7L2, TM9SF2

GO term: regulation of glycoprotein biosynthetic process
Any process that modulates the rate, frequency, or extent of the chemical reactions and pathways resulting in the formation of a glycoprotein, a protein that contains covalently bound glycose (i.e. monosaccharide) residues; the glycose occurs most commonly as oligosaccharide or fairly small polysaccharide but occasionally as monosaccharide.
Identifier: GO:0010559
Parent terms: is a regulation of macromolecule biosynthetic process; is a regulation of glycoprotein metabolic process
Regulates: regulates glycoprotein biosynthetic process
Child terms with annotated genes: positive regulation of glycoprotein biosynthetic process (8); negative regulation of glycoprotein biosynthetic process (8); regulation of amyloid precursor protein biosynthetic process (10); regulation of protein O-linked glycosylation (3)
